Phenotype: absent prostate gland
Species: Mus musculus
Database: Mouse Genome Informatics, Mammalian Phenotype annotations of single-gene genotypes
Description: missing gland in males that secretes part of the seminiferous fluid
Identifier: MP:0001159
Synonyms: absence of prostate gland; absent prostate
Parent terms: is a abnormal prostate gland morphology

Genes whose perturbation gives this phenotype (5):
- Ar (androgen receptor): Ar<tm1.1Jdz>/Y PMID:16326839; Ar<tm1.1Jdz>/Y PMID:17317769; Ar<tm1.1Chc>/Y PMID:15107499
- Cyp11a1 (cytochrome P450, family 11, subfamily a, polypeptide 1): Cyp11a1<tm1Bcc>/Cyp11a1<tm1Bcc> PMID:12145347
- Fgf10 (fibroblast growth factor 10): Fgf10<tm1Wss>/Fgf10<tm1Wss> PMID:12941620
- Kiss1r (KISS1 receptor): Kiss1r<tm1Coll>/Kiss1r<tm1Coll> PMID:14573733; Kiss1r<tm1Gstn>/Kiss1r<tm1Gstn> PMID:14652023
- Trp63 (transformation related protein 63): Trp63<tm1Fmc>/Trp63<tm1Fmc> PMID:11106548
